# MP:0000823 abnormal lateral ventricle morphology

Organism: Mus musculus
Source: Enrichr library MGI Mammalian Phenotype 2017
Set type: genes associated with a phenotype

Genes (18):
- Adgra2 (adhesion G protein-coupled receptor A2)
- Apaf1 (apoptotic peptidase activating factor 1)
- Casp9 (caspase 9)
- Csf1r (colony stimulating factor 1 receptor)
- Dscam (DS cell adhesion molecule)
- Emx2 (empty spiracles homeobox 2)
- Foxc1 (forkhead box C1)
- Gli3 (GLI-Kruppel family member GLI3)
- Htt (huntingtin)
- Id4 (inhibitor of DNA binding 4)
- Igf2bp1 (insulin-like growth factor 2 mRNA binding protein 1)
- Lrp2 (low density lipoprotein receptor-related protein 2)
- Lrp8 (low density lipoprotein receptor-related protein 8, apolipoprotein e receptor)
- Scrib (scribbled planar cell polarity)
- Smarcc1 (SWI/SNF related BAF chromatin remodeling complex subunit C1)
- Sptan1 (spectrin alpha, non-erythrocytic 1)
- Uchl5 (ubiquitin carboxyl-terminal esterase L5)
- Vangl2 (VANGL planar cell polarity 2)
